Gene list: Simian foamy virus gag protein (gene: gag)
Species: Homo sapiens
Database: Enrichr library Virus-Host PPI P-HIPSTer 2020
Set type: human proteins that interact, or are predicted to interact, with a virus or viral protein
Resource: http://phipster.org/

Genes (20):
- ARHGEF4 (Rho guanine nucleotide exchange factor 4)
- ATM (ATM serine/threonine kinase)
- BAG3 (BAG cochaperone 3)
- BRCA1 (BRCA1 DNA repair associated)
- CDK2 (cyclin dependent kinase 2)
- CSNK2A1 (casein kinase 2 alpha 1)
- EP300 (EP300 lysine acetyltransferase)
- GRB2 (growth factor receptor bound protein 2)
- GSK3B (glycogen synthase kinase 3 beta)
- SFN (stratifin)
- SRC (SRC proto-oncogene, non-receptor tyrosine kinase)
- STAT1 (signal transducer and activator of transcription 1)
- STAT3 (signal transducer and activator of transcription 3)
- VARS1 (valyl-tRNA synthetase 1)
- YWHAB (tyrosine 3-monooxygenase/tryptophan 5-monooxygenase activation protein beta)
- YWHAE (tyrosine 3-monooxygenase/tryptophan 5-monooxygenase activation protein epsilon)
- YWHAG (tyrosine 3-monooxygenase/tryptophan 5-monooxygenase activation protein gamma)
- YWHAH (tyrosine 3-monooxygenase/tryptophan 5-monooxygenase activation protein eta)
- YWHAQ (tyrosine 3-monooxygenase/tryptophan 5-monooxygenase activation protein theta)
- YWHAZ (tyrosine 3-monooxygenase/tryptophan 5-monooxygenase activation protein zeta)
